Cell type: Tissue resident memory T(TRM) cell, Intestine, Colorectal Cancer
Species: Homo sapiens
Database: CellMarker 2.0
Papers: Single-Cell Transcriptome Analysis Reveals RGS1 as a New Marker and Promoting Factor for T-Cell Exhaustion in Multiple Cancers. Frontiers in immunology 2021 (PMID 34956194) | Multiplexed single-cell analysis reveals prognostic and nonprognostic T cell types in human colorectal cancer. JCI insight 2022 (PMID 35192548)
Tissue: Intestine
Condition: Colorectal Cancer

Marker genes (4):
- CD69 (CD69 molecule): experiment (PMID 34956194, 35192548)
- IL7R (interleukin 7 receptor): experiment (PMID 35192548)
- ITGAE (integrin subunit alpha E): experiment (PMID 34956194)
- KLRB1 (killer cell lectin like receptor B1): reported as CD161; experiment (PMID 35192548)
